Organism: Homo sapiens
Source: ChEA3 tissue library, upper GI
Content: genes co-expressed with the factor in samples of this tissue

Co-expressed genes (300):
RP11-228G3.1, RP11-187C18.3, AC003006.7, RP13-580B18.1, HMGB2, CDCA3, SHCBP1, RP11-153M3.1, SRMP2, UBE2C, TMEM237, ZNF732, UBB, MXD3, LYPLAL1, SNRPEP5, RP11-481K16.2, CENPE, BTNL2, RPSAP49, CTD-2561J22.2, NDC80, CORO7, RP1-95L4.4, PDE6C,
HJURP, GTSE1, HSPE1P4, PRR11, KIF18A, RPL35AP15, CEP85, NUSAP1, RP11-831H9.11, ARHGAP11A, SMC4, CDKN3, CDK1, HSP90AA6P, RUMY4, ATAD5, CTC-554D6.1, ZNF823, RP11-118H4.1, FTH1P5, ESPNP, PSRC1, CDCA4, KIF2C, KIF15,
SLC25A19, NLGN4X, GPATCH3, CDCA5, CIT, RD3, UBE2T, NEIL3, BOLL, PEX13, RP11-745A24.2, RPL12P13, ITFG2, MAD2L1, HROB, CKAP2, XX-CR54.1, RP11-305M3.2, AC005262.4, CCDC77, H1-1, GPRIN2, H4C3, RP11-820K3.2, TUBB1,
FOXI3, RP11-90P5.1, PES1P2, RHEBP1, ZNF492, CENPF, RP11-555K12.1, RPL7AP6, STC1, PRSS40A, RPL32, ATG4C, RAD51AP1, RP5-859M6.1, RP11-297B17.2, PTTG1, SGO1, BARD1, CKS2, MICB, RTKN2, ERI1, TCEANC2, PIAS4, GPN3,
KIF20A, HMGB3, KIF20B, SURF2, TUBA5P, TOP2A, KIFC1, CIROZ, TROAP, MTERF3, G0S2, FBXO43, CCNA2, PNPLA5, FABP2, RP11-501C14.7, FBLN7, PON3, NEK2, CDC23, H4C15, BORCS7-ASMT, AP4B1, RP11-606M12.1, UTP14C,
RP11-734J24.1, MPHOSPH9, DLGAP5, ARHGAP19, RP11-144L1.8, ZNF876P, OOEP, CCNB1, RP11-111F16.2, XPNPEP3, ECT2, RP5-937E21.8, SLC67A2, ATF2, SGO2, NLRP3, RP11-349N19.2, IL11, AC004381.6, BUB1, AC017081.1, AC017081.3, CENPN, RPL21P8, TTK,
LIAS, IGHVII-23-1, UQCRHL, RP5-827C21.1, EXOSC8, EFCC1, ING1, CSDC2, SERPINE2, TCERG1L, WDR83, CCNB2, ZNF230, MTND4P30, AC010468.1, WFDC3, CREB5, SMARCD3, ZNF107, NR2C1, NKPD1, CEP57L1, NOSTRIN, RP5-1028K7.3, GPC6,
DCXR, RP11-270C12.3, ASPSCR1, RPL31, WDR62, C10orf71, TRIM59, ZNF33A, RP11-106J23.1, RPS27, RP11-298I3.5, LRRC37A5P, MFAP4, RPL7P47, NUP85, HSPE1, TMEM239, C1QTNF5, DCAF13, RPL7AP34, LARP7, TAFA2, RPS27AP2, CNTN5, RPL37A,
HINT2, DDX47, NCR1, H3-3B, FABP5P2, KATNBL1, KIAA1549L, AC007365.4, ACSL6, ZWINT, RPL5P14, RFX1, CEP76, ZC3H12D, EEF1GP8, TAF9, ZNF114, RP11-927P21.5, PIGF, BOD1, JMJD6, LYAR, PLA2G12A, HCN1, AMOT,
SH2D6, TEX56P, CPQ, NDE1, TMEM100, EFHB, CYGB, EDN2, ASPM, RP11-336N8.3, LRRC37A3, RP11-572F4.1, HNRNPA1, BCL2L12, PRKRIP1, H2AC25, HSP90AA1, FANCD2OS, UNC45B, DTYMK, MGME1, AL645728.1, SPIN2B, RHEB, MSRB2,
MCUR1, GLA, PPP1R21, TPM4P1, BIRC5, ZSCAN5A, CTD-2651B20.2, ZNF738, AC136289.1, CENPA, JPT1, C2orf92, RP11-592N21.1, H2AZ1, FKBP7, SLC2A14, RP11-129B9.1, ITK, WI2-89927D4.1, AP000361.2, HCAR1, CENPU, RP11-64K12.1, POGLUT2, ISL1,
RFC3, SPC25, SNRPE, HASPIN, SNX22, THG1L, ARMH3, HAUS4, PRC1, FTLP10, MCMDC2, RP11-209M4.1, CA6, SLC16A10, AC243687.1, NRIP2, RBM8A, PSPC1, EED, RP11-333E13.4, RPL21P116, HDAC8, CLEC11A, RPL5P3, RPL36

Transcription factor: ZNF215 (zinc finger protein 215)
